# Hepatoblastoma

Organism: Homo sapiens
Source: Enrichr library Rare Diseases AutoRIF Gene Lists
Set type: genes associated with a disease
Resource: https://amp.pharm.mssm.edu/geneshot/

Genes (131):
- ABCA1 (ATP binding cassette subfamily A member 1)
- ABCB11 (ATP binding cassette subfamily B member 11)
- ABCG2 (ATP binding cassette subfamily G member 2 (JR blood group))
- ADM (adrenomedullin)
- AFP (alpha fetoprotein)
- AKT1 (AKT serine/threonine kinase 1)
- ALB (albumin)
- APC (APC regulator of Wnt signaling pathway)
- APOB (apolipoprotein B)
- APOE (apolipoprotein E)
- ATM (ATM serine/threonine kinase)
- AXIN2 (axin 2)
- BAD (BCL2 associated agonist of cell death)
- BAX (BCL2 associated X, apoptosis regulator)
- BCL2 (BCL2 apoptosis regulator)
- BCL2L1 (BCL2 like 1)
- BID (BH3 interacting domain death agonist)
- BIRC5 (baculoviral IAP repeat containing 5)
- C2 (complement C2)
- C3 (complement C3)
- CA2 (carbonic anhydrase 2)
- CASP3 (caspase 3)
- CASP8 (caspase 8)
- CAST (calpastatin)
- CCNB1 (cyclin B1)
- CCND1 (cyclin D1)
- CD14 (CD14 molecule)
- CD34 (CD34 molecule)
- CD44 (CD44 molecule (IN blood group))
- CD99 (CD99 molecule (Xg blood group))
- CDKN1A (cyclin dependent kinase inhibitor 1A)
- CDKN1B (cyclin dependent kinase inhibitor 1B)
- CDKN1C (cyclin dependent kinase inhibitor 1C)
- CDKN2A (cyclin dependent kinase inhibitor 2A)
- CEACAM5 (CEA cell adhesion molecule 5)
- CEBPA (CCAAT enhancer binding protein alpha)
- CTNNB1 (catenin beta 1)
- CYP1A1 (cytochrome P450 family 1 subfamily A member 1)
- CYP2E1 (cytochrome P450 family 2 subfamily E member 1)
- CYP3A4 (cytochrome P450 family 3 subfamily A member 4)
- CYP3A5 (cytochrome P450 family 3 subfamily A member 5)
- CYP7A1 (cytochrome P450 family 7 subfamily A member 1)
- DDC (dopa decarboxylase)
- DLK1 (delta like non-canonical Notch ligand 1)
- E2F1 (E2F transcription factor 1)
- EBP (EBP cholestenol delta-isomerase)
- EFS (embryonal Fyn-associated substrate)
- EGF (epidermal growth factor)
- EGFR (epidermal growth factor receptor)
- EPCAM (epithelial cell adhesion molecule)
- EPO (erythropoietin)
- FAP (fibroblast activation protein alpha)
- FAS (Fas cell surface death receptor)
- FASLG (Fas ligand)
- FGF2 (fibroblast growth factor 2)
- FOS (Fos proto-oncogene, AP-1 transcription factor subunit)
- FOXA2 (forkhead box A2)
- GAL (galanin and GMAP prepropeptide)
- GAN (gigaxonin)
- GATA4 (GATA binding protein 4)
- GLI1 (GLI family zinc finger 1)
- GPC3 (glypican 3)
- GSTP1 (glutathione S-transferase pi 1)
- HCCS (holocytochrome c synthase)
- HEBP1 (heme binding protein 1)
- HGF (hepatocyte growth factor)
- HIF1A (hypoxia inducible factor 1 subunit alpha)
- HLF (HLF transcription factor, PAR bZIP family member)
- HNF1A (HNF1 homeobox A)
- HNF1B (HNF1 homeobox B)
- HNF4A (hepatocyte nuclear factor 4 alpha)
- HRAS (HRas proto-oncogene, GTPase)
- ICAM1 (intercellular adhesion molecule 1)
- IGF1R (insulin like growth factor 1 receptor)
- IGF2 (insulin like growth factor 2)
- IHH (Indian hedgehog signaling molecule)
- INA (internexin neuronal intermediate filament protein alpha)
- INS (insulin)
- KEAP1 (kelch like ECH associated protein 1)
- KIT (KIT proto-oncogene, receptor tyrosine kinase)
- LDLR (low density lipoprotein receptor)
- MARCO (macrophage receptor with collagenous structure)
- MDM2 (MDM2 proto-oncogene)
- MKI67 (marker of proliferation Ki-67)
- MLH1 (mutL homolog 1)
- MLX (MAX dimerization protein MLX)
- MSH2 (mutS homolog 2)
- MTOR (mechanistic target of rapamycin kinase)
- MYC (MYC proto-oncogene, bHLH transcription factor)
- MYCN (MYCN proto-oncogene, bHLH transcription factor)
- NFE2L2 (NFE2 like bZIP transcription factor 2)
- NOS3 (nitric oxide synthase 3)
- NOTCH2 (notch receptor 2)
- NQO1 (NAD(P)H quinone dehydrogenase 1)
- NQO2 (N-ribosyldihydronicotinamide:quinone dehydrogenase 2)
- NR1H3 (nuclear receptor subfamily 1 group H member 3)
- PAX3 (paired box 3)
- PAX7 (paired box 7)
- PCNA (proliferating cell nuclear antigen)
- PI3 (peptidase inhibitor 3)
- PIP (prolactin induced protein)
- PKHD1 (PKHD1 ciliary IPT domain containing fibrocystin/polyductin)
- PLAG1 (PLAG1 zinc finger)
- POR (cytochrome p450 oxidoreductase)
- PROM1 (prominin 1)
- PTCH1 (patched 1)
- PTEN (phosphatase and tensin homolog)
- PTS (6-pyruvoyltetrahydropterin synthase)
- RASSF1 (Ras association domain family member 1)
- RELA (RELA proto-oncogene, NF-kB subunit)
- REN (renin)
- RHO (rhodopsin)
- SCT (secretin)
- SHBG (sex hormone binding globulin)
- SMAD3 (SMAD family member 3)
- SMARCB1 (SWI/SNF related BAF chromatin remodeling complex subunit B1)
- SP1 (Sp1 transcription factor)
- SRC (SRC proto-oncogene, non-receptor tyrosine kinase)
- SREBF1 (sterol regulatory element binding transcription factor 1)
- SREBF2 (sterol regulatory element binding transcription factor 2)
- SRI (sorcin)
- STAT3 (signal transducer and activator of transcription 3)
- STS (steroid sulfatase)
- TAT (tyrosine aminotransferase)
- TERT (telomerase reverse transcriptase)
- TG (thyroglobulin)
- TGFB1 (transforming growth factor beta 1)
- TNF (tumor necrosis factor)
- TP53 (tumor protein p53)
- TPO (thyroid peroxidase)
- WT1 (WT1 transcription factor)
